microRNA set: cellular response to gamma radiation
Species: Homo sapiens
Database: miEAA, miRPathDB GO Biological process mature

microRNAs (40):
- hsa-miR-100-5p
- hsa-miR-1207-5p
- hsa-miR-1233-5p
- hsa-miR-138-5p
- hsa-miR-143-3p
- hsa-miR-185-5p
- hsa-miR-1909-3p
- hsa-miR-223-3p
- hsa-miR-376c-3p
- hsa-miR-4467
- hsa-miR-4747-3p
- hsa-miR-4763-3p
- hsa-miR-548a-5p
- hsa-miR-548ab
- hsa-miR-548ad-5p
- hsa-miR-548ae-5p
- hsa-miR-548ak
- hsa-miR-548am-5p
- hsa-miR-548ap-5p
- hsa-miR-548aq-5p
- hsa-miR-548ar-5p
- hsa-miR-548as-5p
- hsa-miR-548au-5p
- hsa-miR-548ay-5p
- hsa-miR-548b-5p
- hsa-miR-548bb-5p
- hsa-miR-548c-5p
- hsa-miR-548d-5p
- hsa-miR-548h-5p
- hsa-miR-548i
- hsa-miR-548j-5p
- hsa-miR-548o-5p
- hsa-miR-548w
- hsa-miR-548y
- hsa-miR-559
- hsa-miR-572
- hsa-miR-6074
- hsa-miR-663a
- hsa-miR-6722-3p
- hsa-miR-6770-3p
